abnormal neuron physiology
Mus musculus (genes given as human orthologs), Harmonizome dataset MPO Gene-Phenotype Associations

any functional anomaly of the cells of the nervous system that receive, conduct, and transmit impulses (Mammalian Phenotype Ontology, MP_0004811)

Link: http://www.informatics.jax.org/searches/Phat.cgi?id=MP:0004811
Set type: phenotype
Association: gene-phenotype associations from phenotyping studies of knockout mice
Measurement: association by various assays depending on phenotype

Genes (426):
CCL13 RPS7 DAPK1 XRCC5 WASF1 CASP12 SLC18A1 STK39 GAN TACR1 PURA SYN1 EPM2A PITX2 ITSN1 RELN STK25 PIP5K1C BAG6 PEX7 MBP RELA FMR1 MAGED1 PAFAH1B1
ZNF423 THRB NEIL3 SCARB2 ITGA6 GPR37L1 RAPGEF3 GJB6 ID2 CAPRIN1 GRM2 MFN2 ARFGEF2 ASCL1 KALRN PRLR SMARCA1 LMNB2 PTPRQ DNM1 ZBTB18 DAB1 FGFR2 SDHD MUTYH
GPR37 STX1A PARP1 CHRNE USH1G FGF7 MED1 CPEB3 F2R PSAP APAF1 ZDHHC17 CASP6 YWHAE MAPK8IP1 ALG10 FOXG1 CELSR3 OLIG2 STON2 XRCC2 CHD7 TET1 UNC5C GNPAT
NOS1 IL34 KIF26A GLI3 KCNQ2 VPS54 CAST ITGA5 NEUROG2 KCNMA1 MYO7A VEGFA FOXC1 KIF20B PRNP INSM1 FLRT2 PITX3 STRC TECTA APC2 DAGLA RB1 RGS14 SLC6A3
CHRNA10 PARK7 CDKN1A TUBB2B PINK1 STAT1 SHANK3 PLXNB2 LAMA2 EFNA5 SRR DOCK3 TDO2 KLC1 MCPH1 GPX1 PANX1 RPS6KA5 MBOAT7 KY USH1C CNR1 CFL1 LYNX1 CX3CL1
PLXNC1 XRCC4 RBL2 MAOB CEND1 CNTF CRMP1 TRIO CDKN2D NPAS4 FGF22 CDKN1B HYOU1 KIF14 MMP9 STIM1 RBL1 ESPN LIG4 PIRT LHX6 DUSP1 KIF17 CNTNAP2 RAG1
BBS1 NTRK1 NTF4 NRP2 ASS1 SIM1 PSEN1 PLG SOX11 NCOR2 CHRNA7 CASP2 USP14 KDM2B JUN GSK3B PARL SLC8A2 HLTF TP53BP2 UBE2K IGF1 MAD2L2 EGR2 KCNQ4
CACNA1C DFFA UCP2 PPP1R9B NAPB SEMA3F CDKN2C AMPH ROBO1 PLA2G4A SNPH KCNQ3 STIM2 BRAF HTRA2 CALY P2RX2 TLR2 TMC1 SLC6A4 NOVA1 DMRTA2 CCDC7 PRSS12 POMC
TP73 TNFRSF1A FTH1 FAS OTOS HTT FAF1 GNB1 FGF2 CIT GDPD5 ZDHHC13 TDP1 PRKAB1 SDCCAG8 NDUFS4 CDH23 ARHGAP1 CTNNB1 HIPK2 PLXNA2 MAPK10 TP53 CPLX1 MAGOH
TLR3 CALHM1 GFRA3 S1PR1 LRP8 CHRNA9 PPP1R9A FASLG SMARCC2 AKT3 SYT1 TAMALIN TMC2 FFAR4 BBC3 PDZD7 ADCYAP1 PTPRS ASTN1 KCNK18 BDNF LHX5 TOP2B HAX1 KIF1B
DNAJC6 TNFRSF1B PRKN SLC26A5 CERS1 HLA-DQB1 TOR1A NOS3 SPG7 NOX4 H2BC11 GAP43 FFAR1 ATOH1 TRPA1 DDIT3 SLC22A3 NPPC CNGB1 GRIA2 MYH10 DST NTRK2 MIR206 PAX8
UNC13A SLC18A2 G3BP1 POLB SLC24A4 PLAUR SEMA4C MAPT SLC4A10 GRN OGG1 HSPA5 TRPM3 ARX B3GNT2 GRM3 TAL1 MAP3K12 CUX2 MET CASP3 HPCA NR4A3 OTOF ATP7A
ADGRV1 ORAI1 RET MIR34A CADPS2 TRPV1 CCKAR FKRP FFAR3 ALS2 SKOR2 GAL PERP KRAS MAVS BAX ELAVL4 OLIG3 EGLN3 PHOX2B LTN1 SNCG LBR RORA TERT
DRD1 HRK FKTN LMTK1 ERBB3 LLGL1 CADPS POMK BASP1 KIDINS220 CACNA2D2 LMNB1 COQ9 SYNGAP1 CLN6 SOX1 RNF7 HCN2 CLRN1 TGFB3 GCLM HPRT1 CASP9 DYNC1H1 HCRTR2
CDON PAX6 TRIOBP SARM1 NGFR RASD1 SPAST TNFRSF19 KIF2A SUMF1 SLC6A5 SIX1 GTF2IRD1 BSN NDE1 MKS1 NEFM SLC17A8 DAGLB HIF1A CDK5RAP2 SURF1 ATP2B2 MYO1C DYNC1LI1
MAPK8IP3 GRIA4 SNCA DPYSL5 CACNA1D UNC5A KIF1A ATP1A3 TRPC5 FEZF1 AIFM1 CX3CR1 KANSL1 DBNL UNC5D PEX11B SPP1 TRPV4 GRIN1 REL BCL2L1 FBXO45 SCYL1 CNGA2 XRCC6
NRP1 STX1B KCNJ16 DGCR8 FERD3L FGF13 KAT6B FGF8 TRPM8 IL10 TUBA1A PAK4 CCDC88A POU4F2 CC2D1A TLR4 SLITRK6 MDGA1 IL6 HPN PEX5L ADGRG1 PTGS2 GSTM5 NR2E1
DRD2
